Organism: Caenorhabditis elegans
Source: WormEnrichr library GO Molecular Function 2018
Set type: genes annotated to a Gene Ontology molecular function

Genes (30):
- mbk-2 (Dual specificity tyrosine-phosphorylation-regulated kinase mbk-2)
- dyf-5 (Serine/threonine-protein kinase dyf-5)
- act-2 (Actin-2)
- stc-1 (Heat shock 70 kDa protein 13)
- hsp-4 (Endoplasmic reticulum chaperone BiP homolog;Heat shock 70 kDa protein D)
- dapk-1 (Death-associated protein kinase dapk-1;non-specific serine/threonine protein kinase)
- hsp-6 (Heat shock protein hsp-6)
- hsp-1 (Heat shock protein hsp-1)
- rtel-1 (Regulator of telomere elongation helicase 1 homolog)
- hsp-70 (Heat shock protein 70)
- aprt-1 (Adenine phosphoribosyltransferase)
- sax-1 (Serine/threonine-protein kinase sax-1)
- ced-4 (Cell death protein 4)
- ced-7 (ABC transporter ced-7;ABC transporter domain-containing protein)
- zen-4 (Kinesin-like protein)
- par-2 (RING-type domain-containing protein)
- msh-2 (DNA mismatch repair proteins mutS family domain-containing protein)
- eat-6 (Sodium/potassium-transporting ATPase subunit alpha)
- D2030.2 (ATP-dependent Clp protease ATP-binding subunit clpX-like, mitochondrial)
- him-6 (RecQ-like DNA helicase blm-1)
- K07A3.3 (ATP-dependent Clp protease ATP-binding subunit clpX-like, mitochondrial)
- pgk-1 (putative phosphoglycerate kinase)
- daf-2 (Insulin-like receptor subunit beta;Protein kinase domain-containing protein;receptor protein-tyrosine kinase)
- cars-1 (Cysteine--tRNA ligase, cytoplasmic)
- abce-1 (ABC transporter, class E)
- F11F1.1 (DUF148 domain-containing protein;SXP/RAL-2 family protein Ani s 5-like cation-binding domain-containing protein)
- F46F11.1 (Inositol hexakisphosphate and diphosphoinositol-pentakisphosphate kinase)
- hsp-3 (Heat shock 70 kDa protein C)
- msh-6 (DNA mismatch repair protein)
- spas-1 (Spastin homolog)

Set: adenyl ribonucleotide binding (GO:0032559)
